psoriatic arthritis
Xenopus laevis, Alliance of Genome Resources disease annotations

An arthritis that is characterized by joint inflammation that usually occurs in combination with psoriasis.

Identifier: DOID:9008
Synonyms: arthritic psoriasis; arthritis psoriatica; arthropathic psoriasis; Psoriasis Arthropathica; psoriatic arthropathy
Parent terms: is a autoimmune disease of skin and connective tissue; is a spondyloarthropathy; is a primary immunodeficiency disease; is a arthritis; is a psoriasis
Evidence codes: IEA electronic annotation

Associated genes (18):
- ccr2.L (chemokine (C-C motif) receptor 2 L homeolog): implicated via orthology, IEA based on CCR2 (Hsa)
- ccr2.S (chemokine (C-C motif) receptor 2 S homeolog): implicated via orthology, IEA based on CCR2 (Hsa)
- cyp1a1.L (cytochrome P450 family 1 subfamily A member 1 L homeolog): implicated via orthology, IEA based on CYP1A1 (Hsa)
- cyp1a1.S (cytochrome P450 family 1 subfamily A member 1 S homeolog): implicated via orthology, IEA based on CYP1A1 (Hsa)
- irak1.L (interleukin 1 receptor associated kinase 1 L homeolog): implicated via orthology, IEA based on IRAK1 (Hsa)
- irak1.S (interleukin 1 receptor associated kinase 1 S homeolog): implicated via orthology, IEA based on IRAK1 (Hsa)
- lta.L (lymphotoxin alpha L homeolog): implicated via orthology, IEA based on LTA (Hsa) | marker via orthology, IEA based on LTA (Hsa)
- lta.S (lymphotoxin alpha S homeolog): marker via orthology, IEA based on LTA (Hsa) | implicated via orthology, IEA based on LTA (Hsa)
- mmp1.L (matrix metallopeptidase 1 L homeolog): marker via orthology, IEA based on MMP1 (Hsa)
- mmp1.S (matrix metallopeptidase 1 S homeolog): marker via orthology, IEA based on MMP1 (Hsa)
- mmp3.L (matrix metallopeptidase 3 L homeolog): marker via orthology, IEA based on MMP3 (Hsa)
- pecam1.L (platelet and endothelial cell adhesion molecule 1 L homeolog): implicated via orthology, IEA based on PECAM1 (Hsa)
- pecam1.S (platelet and endothelial cell adhesion molecule 1 S homeolog): implicated via orthology, IEA based on PECAM1 (Hsa)
- ptpn22.L (protein tyrosine phosphatase non-receptor type 22 L homeolog): implicated via orthology, IEA based on PTPN22 (Hsa)
- stat3.L (signal transducer and activator of transcription 3 gene 1 L homeolog): implicated via orthology, IEA based on STAT3 (Hsa)
- stat4.L (signal transducer and activator of transcription 4 L homeolog): implicated via orthology, IEA based on STAT4 (Hsa)
- tnf.L (tumor necrosis factor L homeolog): implicated via orthology, IEA based on TNF (Hsa)
- tnf.S (tumor necrosis factor S homeolog): implicated via orthology, IEA based on TNF (Hsa)
